Gene list: PMC5309579-PHY2-5-e13133-s004.docx-0-Supplementary Table 4 Top 20 Annotated Genes Up Regulated In BPA Males Compared To BPA Females Shaded Row Is Also Listed In Controls Supplementary Table 2 1
Species: Homo sapiens
Database: Enrichr library Rummagene signatures
Study: PMC5309579
Set type: gene sets mined from supplementary tables of open-access papers
Resource: https://rummagene.com/

Labelled up (19):
- BAD (BCL2 associated agonist of cell death)
- BCS1L (BCS1 ubiquinol-cytochrome c reductase complex chaperone)
- DHX36 (DEAH-box helicase 36)
- EPRS1 (glutamyl-prolyl-tRNA synthetase 1)
- FDFT1 (farnesyl-diphosphate farnesyltransferase 1)
- GABPA (GA binding protein transcription factor subunit alpha)
- INPP4A (inositol polyphosphate-4-phosphatase type I A)
- IP6K2 (inositol hexakisphosphate kinase 2)
- KCND3 (potassium voltage-gated channel subfamily D member 3)
- KDM5C (lysine demethylase 5C)
- KDM5D (lysine demethylase 5D)
- MAST3 (microtubule associated serine/threonine kinase 3)
- PRKD3 (protein kinase D3)
- RAP1GAP (RAP1 GTPase activating protein)
- SEMA4D (semaphorin 4D)
- TBKBP1 (TBK1 binding protein 1)
- TNS1 (tensin 1)
- VRK3 (VRK serine/threonine kinase 3)
- WNK1 (WNK lysine deficient protein kinase 1)
